# protein demethylation

Organism: Homo sapiens
Source: Harmonizome dataset GO Biological Process Annotations
Set type: biological process
Association: gene-biological process associations from curated gene annotations
Measurement: association by literature curation

The removal of a methyl group, from a protein amino acid. A methyl group is derived from methane by the removal of a hydrogen atom. (Gene Ontology, GO_0006482)

Genes (24):
ALKBH4, HSF4, JMJD6, KDM1A, KDM1B, KDM2A, KDM2B, KDM3A, KDM4A, KDM4C, KDM4D, KDM5B, KDM5C, KDM5D, KDM6A, KDM6B, KDM7A, KDM8, PHF2, PHF8, PPME1, RIOX1, UBE2B, UTY

Link: http://amigo.geneontology.org/amigo/term/GO:0006482
